Organism: Xenopus tropicalis
Source: Gene Ontology annotations
Aspect: molecular function
Evidence codes: IBA biological aspect of ancestor; IEA electronic annotation

Genes annotated directly (4):
- mylk: enables, IEA
- mylk2: enables, IBA
- mylk3: enables, IBA
- mylk4: enables, IBA

GO term: myosin light chain kinase activity
Catalysis of the reaction: ATP + myosin-light-chain = ADP + myosin-light-chain phosphate.
Identifier: GO:0004687
Synonyms: myosin-light-chain kinase activity
Parent terms: is a protein serine/threonine kinase activity
